# positive regulation of metanephric DCT cell differentiation (GO:2000594)

Organism: Mus musculus
Source: miEAA, GO Annotations indirect mature

microRNAs (8):
mmu-miR-129-5p, mmu-miR-1962, mmu-miR-335-3p, mmu-miR-344g-3p, mmu-miR-3470a, mmu-miR-485-5p, mmu-miR-760-3p, mmu-miR-879-5p
